GO term: phenylacetate catabolic process
Species: Mus musculus
Database: Gene Ontology annotations
Description: The chemical reactions and pathways resulting in the breakdown of phenylacetate.
Identifier: GO:0010124
Synonyms: phenylacetate breakdown; phenylacetate catabolism; phenylacetate degradation
Parent terms: is a xenobiotic catabolic process; is a benzene-containing compound metabolic process; is a monocarboxylic acid catabolic process
Aspect: biological process
Evidence codes: IBA biological aspect of ancestor; ISO sequence orthology

Genes annotated directly (3):
- Acaa1a (acetyl-Coenzyme A acyltransferase 1A): involved in, IBA
- Acaa1b (acetyl-Coenzyme A acyltransferase 1B): involved in, IBA
- Pon3 (paraoxonase 3): involved in, ISO
